# Persistent hyperinsulinemic hypoglycemia of infancy

Organism: Homo sapiens
Source: Enrichr library Rare Diseases GeneRIF ARCHS4 Predictions
Set type: genes associated with a disease
Resource: https://www.ncbi.nlm.nih.gov/gene/about-generif

Genes (200):
A1CF, ABCC6, ABCC8, ACAT1, ACLY, ACVR1C, ADCYAP1, AGFG2, AGT, AHSG, ALB, AMBP, ANKRD40, ANO5, APOA2, APOB, APOH, APOM, ARFGEF3, ASGR1, ASGR2, BMP5, BPIFB2, C2, C2orf72,
C3, C4A, C5, CASR, CCDC183, CFC1, CFI, CHDH, CHGB, CHP1, CIROZ, COL27A1, CPE, CREB3L2, CYP4F12, CYP4V2, DEPP1, DNAJC22, DNAJC3, DSP, DUSP9, EDN3, ELAPOR1, EML4, ENPP1,
ENTPD3, ENTPD5, EPB41L4B, EPCAM, ERBB3, ERO1B, F10, F11, F2, F5, FABP1, FAM3B, FGFR4, FGL1, FMO5, FNIP1, FXYD2, G6PC1, G6PC2, GAD2, GCK, GCNT4, GJB1, GNAS, GOLT1A,
GPC3, GPX3, HADH, HEPACAM2, HGD, HLF, HNF4A, HPN, IAPP, IGFBP1, IGSF1, INS, INS-IGF2, ITIH2, ITIH3, KCNK16, KCNK3, KLB, LRP5, MAFA, MAN1A1, MLXIPL, MNX1, MOB1B, MST1,
MST1P2, MTTP, MYO1D, NEUROD1, NKX2-2, NOTUM, NPC1L1, NR0B2, NR1H4, PAH, PALS2, PAPSS2, PARM1, PATJ, PCK2, PCSK1, PCSK2, PDX1, PDZK1, PEMT, PFKFB2, PGRMC2, PIGZ, PIPOX, PLCXD3,
PNPO, POR, PPM1H, PRELID3B, PROC, PRODH2, PTEN, PTPN3, PTPRH, PTPRN, PTPRN2, QPCT, RAB17, RAB3B, RBP4, RFX6, RGL3, RGN, RIN2, RNF128, RP11-407N17.3, RP11-903H12.5, RPS6KA3, RRAGD, RRBP1,
SAR1B, SCG3, SCG5, SCGB2A1, SCGN, SEC22B, SELENOP, SEMA4G, SERPINA1, SERPINA11, SERPINA5, SERPINA7, SERPIND1, SERPINF2, SHISAL2B, SLC16A12, SLC25A34, SLC29A4, SLC30A8, SLC37A4, SLC38A3, SLC39A14, SLC39A5, SLC5A9, SLC7A2,
SLC7A8, SMLR1, SOAT2, SSR4, SYNGR4, SYT14, SYT7, TBC1D24, TF, TMED4, TMED6, TMEM181, TMEM33, TMEM37, TPD52, TSPYL1, TXLNA, UCN3, UGT2A3, UGT2B10, USH1C, VIL1, WFS1, WNT4, ZDHHC2
